TAF15 (Homo sapiens): relations recorded in curated interaction databases

TAF15 interacts with ACAA2 (BioGRID) [PMID 26344197]; ACE2 (BioGRID) [PMID 36057605]; ACIN1 (BioGRID) [PMID 29884807]; ACTR1B (BioGRID) [PMID 29884807]; AGRN (BioGRID) [PMID 29872149]; ANO7 (BioGRID) [PMID 32176628]; ANXA2 (BioGRID) [PMID 35831314]; AQR (BioGRID) [PMID 29884807]; AR (BioGRID) [PMID 32814769]; ARAF (BioGRID) [PMID 29777862]; ARG1 (BioGRID) [PMID 29884807]; ARID1A (BioGRID) [PMID 30962207]; ARIH2 (BioGRID) [PMID 31253590]; ARL4D (BioGRID) [PMID 35844135]; ARMC5 (BioGRID) [PMID 35687106]; ATF1 (BioGRID) [PMID 21988832, 29884807, 35271311, 35831314]; AZGP1 (BioGRID) [PMID 29884807]; BCLAF1 (BioGRID) [PMID 29884807]; BLMH (BioGRID) [PMID 29884807]; BMI1 (IntAct/BioGRID) [PMID 24457600, 34316702]; BRCA1 (BioGRID) [PMID 26831064]; BRD4 (BioGRID) [PMID 31239290, 32416067, 35987950]; CACNA1A (IntAct/BioGRID) [PMID 21078624]; CALD1 (BioGRID) [PMID 35831314]; CALML5 (BioGRID) [PMID 29884807].
TAF15 interacts with CAND1 (IntAct/BioGRID) [PMID 21145461]; CASP14 (BioGRID) [PMID 29884807]; CAT (BioGRID) [PMID 29884807]; CCAR1 (BioGRID) [PMID 29884807]; CCAR2 (BioGRID) [PMID 29884807]; CCNF (BioGRID) [PMID 36114006]; CCNT1 (BioGRID) [PMID 29884807]; CDC5L (IntAct/BioGRID) [PMID 20467437, 29884807]; CDK9 (BioGRID) [PMID 29884807]; CELF1 (BioGRID) [PMID 29395067]; CEP55 (BioGRID) [PMID 25659891]; CEP63 (BioGRID) [PMID 35989368]; CERT1 (BioGRID) [PMID 35271311]; CFTR (IntAct) [PMID 36012204]; CHD3 (BioGRID) [PMID 28977666]; CHD4 (BioGRID) [PMID 28977666]; CHERP (BioGRID) [PMID 29884807]; CIT (BioGRID) [PMID 31586073]; CNTNAP1 (BioGRID) [PMID 30792309]; COPS5 (IntAct/BioGRID) [PMID 21145461]; COPS6 (IntAct/BioGRID) [PMID 21145461]; CPSF1 (BioGRID) [PMID 33469008]; CPSF6 (BioGRID) [PMID 35271311]; CSN1S1 (BioGRID) [PMID 29884807]; CTBP1 (IntAct) [PMID 31041561].
TAF15 interacts with CUL1 (IntAct/BioGRID) [PMID 21145461]; CUL2 (IntAct/BioGRID) [PMID 21145461]; CUL3 (IntAct/BioGRID) [PMID 21145461]; CUL4A (IntAct/BioGRID) [PMID 21145461]; CUL4B (IntAct/BioGRID) [PMID 21145461, 28225217]; CUL5 (IntAct/BioGRID) [PMID 21145461]; CUL7 (BioGRID) [PMID 24711643]; DAZL (BioGRID) [PMID 29395067]; DCAF4 (BioGRID) [PMID 37689310]; DCPS (BioGRID) [PMID 29478914]; DCUN1D1 (IntAct/BioGRID) [PMID 21145461]; DDB1 (BioGRID) [PMID 22939629]; DDIT3 (BioGRID) [PMID 30962207]; DDX1 (BioGRID) [PMID 35831314]; DDX17 (BioGRID) [PMID 29884807, 35831314]; DDX21 (BioGRID) [PMID 35271311]; DDX23 (BioGRID) [PMID 29884807]; DDX3X (BioGRID) [PMID 29884807, 35831314]; DDX42 (BioGRID) [PMID 29884807]; DDX46 (BioGRID) [PMID 29884807]; DDX5 (BioGRID) [PMID 29884807, 35831314]; DHX15 (BioGRID) [PMID 29884807, 35831314]; DHX9 (BioGRID) [PMID 29884807, 35271311]; DNAJB1 (BioGRID) [PMID 33957083]; DNPEP (IntAct/BioGRID) [PMID 28514442, 33961781].
TAF15 interacts with DOT1L (BioGRID) [PMID 35850772]; EED (BioGRID) [PMID 24457600]; EFTUD2 (BioGRID) [PMID 29884807]; ELAVL1 (BioGRID) [PMID 29395067, 29884807]; ENO1 (BioGRID) [PMID 29884807]; EP300 (IntAct/DIP/BioGRID) [PMID 18509338, 30110629, 33742100]; EPRS1 (BioGRID) [PMID 35831314]; ESR1 (IntAct/BioGRID) [PMID 31527615]; ESR2 (IntAct) [PMID 21182203]; EWSR1 (IntAct/BioGRID) [PMID 23975937, 29884807, 35831314]; EZH2 (BioGRID) [PMID 24457600]; FAM120A (BioGRID) [PMID 29884807]; FANCD2 (BioGRID) [PMID 31180492]; FBL (BioGRID) [PMID 34079125]; FBXW7 (BioGRID) [PMID 36159747]; FLI1 (BioGRID) [PMID 30962207]; FOXO1 (BioGRID) [PMID 36964488]; FUS (IntAct/BioGRID) [PMID 21988832, 23975937, 27460707, 29884807, 35271311, 35831314]; GABARAP (IntAct) [PMID 20562859]; GABARAPL1 (IntAct) [PMID 20562859]; GABARAPL2 (IntAct) [PMID 20562859]; GATA4 (BioGRID) [PMID 35182466]; GEMIN5 (BioGRID) [PMID 29884807]; GLUL (BioGRID) [PMID 35271311]; GSDMA (BioGRID) [PMID 29884807].
TAF15 interacts with GTF2I (BioGRID) [PMID 29884807]; H2AC20 (BioGRID) [PMID 8598932]; H2BC21 (BioGRID) [PMID 35271311]; H3-4 (BioGRID) [PMID 20850016]; H3C1 (BioGRID) [PMID 8598932]; H3C10 (BioGRID) [PMID 8598932]; H3C11 (BioGRID) [PMID 8598932]; H3C12 (BioGRID) [PMID 8598932]; H3C2 (BioGRID) [PMID 8598932]; H3C3 (BioGRID) [PMID 8598932]; H3C4 (BioGRID) [PMID 8598932]; H3C6 (BioGRID) [PMID 8598932]; H3C7 (BioGRID) [PMID 8598932]; H3C8 (BioGRID) [PMID 8598932]; H4C1 (BioGRID) [PMID 8598932, 30804502]; H4C11 (BioGRID) [PMID 8598932, 30804502]; H4C12 (BioGRID) [PMID 8598932, 30804502]; H4C13 (BioGRID) [PMID 8598932, 30804502]; H4C14 (BioGRID) [PMID 8598932, 30804502]; H4C15 (BioGRID) [PMID 8598932, 30804502]; H4C16 (BioGRID) [PMID 8598932, 30804502]; H4C2 (BioGRID) [PMID 8598932, 30804502]; H4C3 (BioGRID) [PMID 8598932, 30804502]; H4C4 (BioGRID) [PMID 8598932, 30804502]; H4C5 (BioGRID) [PMID 8598932, 30804502].
TAF15 interacts with H4C6 (BioGRID) [PMID 8598932, 30804502]; H4C8 (BioGRID) [PMID 8598932, 30804502]; H4C9 (BioGRID) [PMID 8598932, 30804502]; HCFC1 (BioGRID) [PMID 35831314]; HDAC2 (IntAct/BioGRID) [PMID 26949739, 30737378]; HDLBP (BioGRID) [PMID 36244648]; HEXIM1 (BioGRID) [PMID 29845934]; HNRNPA1 (IntAct/BioGRID) [PMID 26496610, 29884807, 34079125]; HNRNPA2B1 (BioGRID) [PMID 29884807]; HNRNPA3 (BioGRID) [PMID 29884807]; HNRNPAB (BioGRID) [PMID 29884807]; HNRNPC (BioGRID) [PMID 29884807]; HNRNPCL1 (BioGRID) [PMID 29884807]; HNRNPDL (BioGRID) [PMID 35831314]; HNRNPH1 (BioGRID) [PMID 26760575, 29884807, 35831314]; HNRNPK (BioGRID) [PMID 29884807]; HNRNPL (BioGRID) [PMID 29884807, 35271311]; HNRNPM (BioGRID) [PMID 29884807, 35831314]; HNRNPR (BioGRID) [PMID 29884807]; HNRNPU (IntAct/BioGRID) [PMID 29884807, 30021884, 35831314]; HNRNPUL1 (BioGRID) [PMID 29884807, 35831314]; HSPA1A (BioGRID) [PMID 29884807]; HSPA1B (BioGRID) [PMID 29884807]; HSPA5 (BioGRID) [PMID 29884807]; HSPA7 (BioGRID) [PMID 29884807].
TAF15 interacts with HSPA8 (BioGRID) [PMID 29884807]; HSPB1 (BioGRID) [PMID 29884807]; HTATSF1 (BioGRID) [PMID 29884807]; IK (BioGRID) [PMID 29884807]; ILF2 (BioGRID) [PMID 29884807, 35831314]; ILF3 (BioGRID) [PMID 29884807, 35271311, 35831314]; ITCH (BioGRID) [PMID 36537855]; JMJD6 (IntAct) [PMID 24498420]; KAT2B (BioGRID) [PMID 9885574]; KAT5 (IntAct/DIP) [PMID 18509338]; KCMF1 (BioGRID) [PMID 29511261]; KIF14 (BioGRID) [PMID 31586073]; KIF20A (BioGRID) [PMID 31586073]; KLF13 (IntAct) [PMID 17513757]; KLHL8 (IntAct/BioGRID) [PMID 28514442, 33961781]; LARP1 (BioGRID) [PMID 29884807]; LARP7 (BioGRID) [PMID 29845934, 29884807]; LATS1 (BioGRID) [PMID 35941108]; LIN28A (IntAct) [PMID 34816099]; LMNB1 (BioGRID) [PMID 35271311]; LSM14A (BioGRID) [PMID 29395067]; MAP1LC3A (IntAct) [PMID 20562859]; MAP1LC3B (IntAct) [PMID 20562859]; MAPK13 (IntAct) [PMID 19135240]; MAPT (IntAct) [PMID 26269332, 35063084].
TAF15 interacts with MATR3 (IntAct/BioGRID) [PMID 26496610, 29884807]; MCM2 (BioGRID) [PMID 25963833]; MED12 (IntAct/BioGRID) [PMID 26496610]; MED26 (IntAct/BioGRID) [PMID 21729782]; MEN1 (BioGRID) [PMID 23508102, 35850772]; MEPCE (BioGRID) [PMID 29845934]; MFAP1 (BioGRID) [PMID 29884807]; MIR1-1 (BioGRID) [PMID 28431233]; MIR1-2 (BioGRID) [PMID 28431233]; MIR106A (BioGRID) [PMID 28431233]; MIR106B (BioGRID) [PMID 28431233]; MIR107 (BioGRID) [PMID 28431233]; MIR10B (BioGRID) [PMID 28431233]; MIR122 (BioGRID) [PMID 28431233]; MIR128-1 (BioGRID) [PMID 28431233]; MIR128-2 (BioGRID) [PMID 28431233]; MIR138-1 (BioGRID) [PMID 28431233]; MIR138-2 (BioGRID) [PMID 28431233]; MIR140 (BioGRID) [PMID 28431233]; MIR141 (BioGRID) [PMID 28431233]; MIR143 (BioGRID) [PMID 28431233]; MIR145 (BioGRID) [PMID 28431233]; MIR155 (BioGRID) [PMID 28431233]; MIR15A (BioGRID) [PMID 28431233]; MIR15B (BioGRID) [PMID 28431233].
TAF15 interacts with MIR16-1 (BioGRID) [PMID 28431233]; MIR16-2 (BioGRID) [PMID 28431233]; MIR17 (BioGRID) [PMID 28431233]; MIR18A (BioGRID) [PMID 28431233]; MIR18B (BioGRID) [PMID 28431233]; MIR199A1 (BioGRID) [PMID 28431233]; MIR199A2 (BioGRID) [PMID 28431233]; MIR19A (BioGRID) [PMID 28431233]; MIR19B1 (BioGRID) [PMID 28431233]; MIR19B2 (BioGRID) [PMID 28431233]; MIR200A (BioGRID) [PMID 28431233]; MIR200B (BioGRID) [PMID 28431233]; MIR200C (BioGRID) [PMID 28431233]; MIR205 (BioGRID) [PMID 28431233]; MIR206 (BioGRID) [PMID 28431233]; MIR20A (BioGRID) [PMID 28431233]; MIR20B (BioGRID) [PMID 28431233]; MIR21 (BioGRID) [PMID 28431233]; MIR214 (BioGRID) [PMID 28431233]; MIR221 (BioGRID) [PMID 28431233]; MIR222 (BioGRID) [PMID 28431233]; MIR25 (BioGRID) [PMID 28431233]; MIR29A (BioGRID) [PMID 28431233]; MIR29B1 (BioGRID) [PMID 28431233]; MIR29B2 (BioGRID) [PMID 28431233].
TAF15 interacts with MIR29C (BioGRID) [PMID 28431233]; MIR31 (BioGRID) [PMID 28431233]; MIR34A (BioGRID) [PMID 28431233]; MIR34B (BioGRID) [PMID 28431233]; MIR34C (BioGRID) [PMID 28431233]; MIR363 (BioGRID) [PMID 28431233]; MIR429 (BioGRID) [PMID 28431233]; MIR451A (BioGRID) [PMID 28431233]; MIR7-2 (BioGRID) [PMID 28431233]; MIR7-3 (BioGRID) [PMID 28431233]; MIR9-1 (BioGRID) [PMID 28431233]; MIR9-2 (BioGRID) [PMID 28431233]; MIR9-3 (BioGRID) [PMID 28431233]; MIR92A1 (BioGRID) [PMID 28431233]; MIR92A2 (BioGRID) [PMID 28431233]; MIR93 (BioGRID) [PMID 28431233]; MIR98 (BioGRID) [PMID 28431233]; MIRLET7A1 (BioGRID) [PMID 28431233]; MIRLET7A2 (BioGRID) [PMID 28431233]; MIRLET7A3 (BioGRID) [PMID 28431233]; MIRLET7B (BioGRID) [PMID 28431233]; MIRLET7C (BioGRID) [PMID 28431233]; MIRLET7D (BioGRID) [PMID 28431233]; MIRLET7E (BioGRID) [PMID 28431233]; MIRLET7F1 (BioGRID) [PMID 28431233].
TAF15 interacts with MIRLET7F2 (BioGRID) [PMID 28431233]; MIRLET7G (BioGRID) [PMID 28431233]; MIRLET7I (BioGRID) [PMID 28431233]; MKI67 (IntAct/BioGRID) [PMID 26949251]; MOV10 (BioGRID) [PMID 29884807]; MTREX (BioGRID) [PMID 29884807]; MYC (BioGRID) [PMID 35013218, 36424410]; MYCN (BioGRID) [PMID 35013218]; NAA40 (BioGRID) [PMID 33916271]; NCBP1 (IntAct/BioGRID) [PMID 29884807, 32960270]; NEDD8 (IntAct/BioGRID) [PMID 21145461]; NF2 (BioGRID) [PMID 26549023]; NFE2L2 (BioGRID) [PMID 36537855]; NKX2-1 (BioGRID) [PMID 28192407]; NONO (BioGRID) [PMID 29884807]; NR2C2 (BioGRID) [PMID 30463901]; NR4A1 (BioGRID) [PMID 33087562]; NUMA1 (BioGRID) [PMID 29884807]; NUP50 (BioGRID) [PMID 34079125]; OBSL1 (BioGRID) [PMID 24711643]; OCRL (BioGRID) [PMID 35831314]; OGT (BioGRID) [PMID 32994395]; PABPC1 (BioGRID) [PMID 29884807]; PABPC4 (BioGRID) [PMID 29884807]; PAXBP1 (BioGRID) [PMID 29884807].
TAF15 interacts with PCBP1 (BioGRID) [PMID 27684187]; PCMT1 (BioGRID) [PMID 29884807]; PHB1 (BioGRID) [PMID 27025967]; PHB2 (BioGRID) [PMID 29884807]; PLEC (IntAct) [PMID 22240165]; PLEKHA4 (BioGRID) [PMID 31091453]; PNN (BioGRID) [PMID 29884807]; POLR2A (BioGRID) [PMID 8890175]; POLR2C (BioGRID/HPRD) [PMID 9488465]; POLR2E (BioGRID/HPRD) [PMID 9488465]; POLR2G (BioGRID/HPRD) [PMID 9488465]; POTEF (BioGRID) [PMID 29884807]; PPP1CB (IntAct/BioGRID) [PMID 26496610]; PPP1R12A (BioGRID) [PMID 35831314]; PRC1 (BioGRID) [PMID 31586073]; PRDX2 (BioGRID) [PMID 29884807]; PREP (BioGRID) [PMID 35831314]; PRKD2 (BioGRID) [PMID 30652415]; PRKN (BioGRID) [PMID 35256949]; PRMT1 (IntAct/BioGRID) [PMID 12183049, 28514442, 33961781, 34728620]; PRMT8 (BioGRID) [PMID 16051612, 18320585]; PRP4K (BioGRID) [PMID 29884807]; PRPF19 (BioGRID) [PMID 29884807]; PRPF6 (BioGRID) [PMID 29884807]; PTBP3 (IntAct) [PMID 22575643].
TAF15 interacts with RAF1 (BioGRID) [PMID 36244648]; RALY (BioGRID) [PMID 35831314]; RBM10 (BioGRID) [PMID 29884807]; RBM17 (BioGRID) [PMID 29884807]; RBM25 (BioGRID) [PMID 29884807]; RBM39 (BioGRID) [PMID 29884807]; RBMX (BioGRID) [PMID 35271311]; RC3H2 (BioGRID) [PMID 30209976]; REST (BioGRID) [PMID 27976729]; RHOBTB1 (BioGRID) [PMID 31871319]; RNF113A (BioGRID) [PMID 35819319]; RNF168 (BioGRID) [PMID 22939629]; RNF181 (BioGRID) [PMID 29511261]; RNF2 (BioGRID) [PMID 24457600]; RNU1-1 (BioGRID) [PMID 29884807]; RPA1 (BioGRID) [PMID 24332808]; RPA2 (BioGRID) [PMID 24332808]; RPA3 (BioGRID) [PMID 24332808]; RPS6KB2 (BioGRID) [PMID 25324306]; RSRC1 (BioGRID) [PMID 29884807]; RTRAF (IntAct) [PMID 24608264]; RUNX1 (BioGRID) [PMID 28533407]; RUVBL1 (BioGRID) [PMID 29884807]; SAFB (BioGRID/HPRD) [PMID 15066997, 29884807]; SAFB2 (BioGRID) [PMID 29884807].
TAF15 interacts with SAP18 (BioGRID) [PMID 29884807]; SAP30BP (BioGRID) [PMID 22939629]; SCAF11 (BioGRID) [PMID 29884807]; SCARB2 (BioGRID) [PMID 22939629]; SF1 (BioGRID/HPRD) [PMID 9660765]; SF3A1 (BioGRID) [PMID 29884807]; SF3A3 (BioGRID) [PMID 29884807]; SF3B1 (BioGRID) [PMID 29884807]; SF3B2 (BioGRID) [PMID 29884807]; SF3B3 (BioGRID) [PMID 29884807]; SFN (BioGRID) [PMID 17361185]; SFPQ (BioGRID) [PMID 29884807]; SIRT7 (BioGRID) [PMID 22586326]; SLC16A11 (IntAct) [PMID 28666119]; SLC25A5 (BioGRID) [PMID 29884807]; SLTM (BioGRID) [PMID 29884807]; SMARCA4 (BioGRID) [PMID 30962207]; SMARCC1 (BioGRID) [PMID 30962207]; SMARCC2 (BioGRID) [PMID 30962207]; SMU1 (BioGRID) [PMID 29884807]; SNRNP200 (BioGRID) [PMID 29884807]; SNRNP40 (BioGRID) [PMID 29884807, 37689310]; SNRNP70 (BioGRID) [PMID 29802200, 29884807]; SNRPA (BioGRID) [PMID 29884807, 35271311]; SNRPA1 (BioGRID) [PMID 29884807].
TAF15 interacts with SNRPB (BioGRID) [PMID 29884807, 35271311]; SNRPB2 (BioGRID) [PMID 29884807]; SNRPC (BioGRID) [PMID 29884807, 35271311]; SNRPD1 (BioGRID) [PMID 29884807]; SNRPD2 (BioGRID) [PMID 29884807]; SNRPD3 (BioGRID) [PMID 29884807]; SNRPE (BioGRID) [PMID 29884807]; SNRPF (BioGRID) [PMID 29884807, 35271311]; SOCS2 (BioGRID) [PMID 28883622]; SOCS6 (BioGRID) [PMID 28883622]; SOX2 (BioGRID) [PMID 21280222, 34732716]; SRPK1 (BioGRID) [PMID 35831314]; SRRT (BioGRID) [PMID 29884807]; SRSF1 (BioGRID) [PMID 29884807]; SRSF6 (BioGRID) [PMID 29884807]; SRSF7 (BioGRID) [PMID 29884807]; SSRP1 (BioGRID) [PMID 35271311]; SUPT5H (BioGRID) [PMID 35271311]; SUZ12 (BioGRID) [PMID 24457600]; SYNCRIP (BioGRID) [PMID 29884807, 35831314]; TAF1 (HPRD) [PMID 8663456]; TAF11 (BioGRID) [PMID 9488465]; TAF12 (HPRD) [PMID 8663456]; TAF13 (BioGRID/HPRD) [PMID 9488465]; TAF4 (BioGRID) [PMID 35831314].
TAF15 interacts with TAF5 (BioGRID/HPRD) [PMID 9488465]; TAF6 (BioGRID) [PMID 35831314]; TAF7 (BioGRID/HPRD) [PMID 9488465, 35831314]; TARDBP (BioGRID) [PMID 35831314]; TBP (IntAct/BioGRID) [PMID 17158164, 36261009]; TET2 (BioGRID) [PMID 29735542]; TEX2 (BioGRID) [PMID 29884807]; TFIP11 (BioGRID) [PMID 29884807]; TGM1 (BioGRID) [PMID 29884807]; TGM3 (BioGRID) [PMID 29884807]; THOC1 (BioGRID) [PMID 29884807]; THOC2 (BioGRID) [PMID 29884807]; THOC3 (BioGRID) [PMID 29884807]; THOC5 (BioGRID) [PMID 29884807]; THOC6 (BioGRID) [PMID 29884807]; THRAP3 (BioGRID) [PMID 29884807]; TIPARP (BioGRID) [PMID 35439318]; TLE3 (BioGRID) [PMID 37689310]; TMED9 (BioGRID) [PMID 22939629]; TOE1 (BioGRID) [PMID 29884807]; TOP1 (BioGRID) [PMID 35271311]; TOP2B (BioGRID) [PMID 24981860]; TOP3B (IntAct/BioGRID) [PMID 24981860]; TP53BP1 (IntAct/BioGRID) [PMID 29656893]; TPM2 (BioGRID) [PMID 22939629].
TAF15 interacts with TPR (BioGRID) [PMID 22939629]; TRA2B (BioGRID) [PMID 29884807]; TRIM25 (IntAct/BioGRID) [PMID 22810585, 29117863]; TRIM28 (BioGRID) [PMID 29884807]; TRIM31 (BioGRID) [PMID 34650049]; TRIM33 (BioGRID) [PMID 36261009]; TRIM50 (BioGRID) [PMID 28431233]; TRIM67 (BioGRID) [PMID 36215168]; TRIR (BioGRID) [PMID 35271311]; U2AF2 (BioGRID) [PMID 29884807]; U2SURP (BioGRID) [PMID 29884807]; UBE2O (BioGRID) [PMID 36273042]; USP11 (BioGRID) [PMID 36490346]; USP14 (BioGRID) [PMID 30425250]; USP15 (BioGRID) [PMID 33378683]; VCL (BIND) [PMID 15163412]; WDR5 (BioGRID) [PMID 33022573]; WDR77 (BioGRID) [PMID 28977470]; WWP2 (BioGRID) [PMID 31048545]; XAB2 (BioGRID) [PMID 29884807]; XRCC6 (BioGRID) [PMID 30585729]; YWHAG (HPRD) [PMID 15324660]; ZBTB18 (IntAct) [PMID 35800763]; ZC3H18 (BioGRID) [PMID 29884807]; ZCCHC8 (BioGRID) [PMID 29884807].
TAF15 interacts with ZFYVE21 (BioGRID) [PMID 20890123]; ZG16B (BioGRID) [PMID 29884807]; ZNF326 (BioGRID) [PMID 29884807]; ZNF384 (HPRD) [PMID 12359745]; ZNF609 (BioGRID) [PMID 29884807]; ZRANB1 (BioGRID) [PMID 35944360].
TAF15 is in a complex with DDX1 (CORUM) [PMID 15531877]; DDX17 (CORUM) [PMID 15531877]; DDX3X (CORUM) [PMID 15531877]; DDX5 (CORUM) [PMID 15531877]; DGCR8 (CORUM) [PMID 15531877]; DHX15 (CORUM) [PMID 15531877]; DROSHA (CORUM) [PMID 15531877]; EWSR1 (CORUM) [PMID 15531877]; FUS (CORUM) [PMID 15531877]; HNRNPDL (CORUM) [PMID 15531877]; HNRNPH1 (CORUM) [PMID 15531877]; HNRNPM (CORUM) [PMID 15531877]; HNRNPU (CORUM) [PMID 15531877]; HNRNPUL1 (CORUM) [PMID 15531877]; ILF2 (CORUM) [PMID 15531877]; ILF3 (CORUM) [PMID 15531877]; RALY (CORUM) [PMID 15531877]; SRPK1 (CORUM) [PMID 15531877]; TAF1 (CORUM) [PMID 8890175]; TAF10 (CORUM) [PMID 8890175]; TAF11 (CORUM) [PMID 8890175]; TAF12 (CORUM) [PMID 8890175]; TAF13 (CORUM) [PMID 8890175]; TAF4 (CORUM) [PMID 8890175]; TAF5 (CORUM) [PMID 8890175].
TAF15 is in a complex with TAF6 (CORUM) [PMID 8890175]; TAF7 (CORUM) [PMID 8890175]; TAF9 (CORUM) [PMID 8890175]; TARDBP (CORUM) [PMID 15531877]; TBP (CORUM) [PMID 8890175].